regulation of release of cytochrome c from mitochondria
Sus scrofa, Gene Ontology annotations

Any process that modulates the rate, frequency or extent of release of cytochrome c from mitochondria, the process in which cytochrome c is enabled to move from the mitochondrial intermembrane space into the cytosol, which is an early step in apoptosis and leads to caspase activation.

Identifier: GO:0090199
Parent terms: is a regulation of mitochondrion organization
Regulates: regulates release of cytochrome c from mitochondria
Child terms with annotated genes: positive regulation of release of cytochrome c from mitochondria (12); negative regulation of release of cytochrome c from mitochondria (8)
Aspect: biological process
Evidence codes: IBA biological aspect of ancestor; IEA electronic annotation

Genes annotated directly (1):
- PLSCR3 (phospholipid scramblase 3): involved in, IBA; IEA

Further genes annotated to more specific terms (20):
MLLT11 BCL2L11 BNIP3 BAX PARL GHITM PINK1 BBC3 BID FAM162A FXN HRK MMP9 BAD PSMD10 PLAUR IFI6 PRELID1 HGF IGF1
